Penile cancer adult
Homo sapiens, Enrichr library Rare Diseases AutoRIF Gene Lists

Set type: genes associated with a disease
Resource: https://amp.pharm.mssm.edu/geneshot/

Genes (103):
- TCAP (titin-cap)
- PTGS2 (prostaglandin-endoperoxide synthase 2)
- DST (dystonin)
- CDKN1A (cyclin dependent kinase inhibitor 1A)
- NODAL (nodal growth differentiation factor)
- TP53 (tumor protein p53)
- SRR (serine racemase)
- MUC2 (mucin 2, oligomeric mucus/gel-forming)
- MUC5AC (mucin 5AC, oligomeric mucus/gel-forming)
- MAL (mal, T cell differentiation protein (MAL blood group))
- GP6 (glycoprotein VI platelet)
- TGFB1 (transforming growth factor beta 1)
- FES (FES proto-oncogene, tyrosine kinase)
- SMS (spermine synthase)
- FOS (Fos proto-oncogene, AP-1 transcription factor subunit)
- LAT (linker for activation of T cells)
- CD99 (CD99 molecule (Xg blood group))
- CDKN2A (cyclin dependent kinase inhibitor 2A)
- RASSF1 (Ras association domain family member 1)
- OSCAR (osteoclast associated Ig-like receptor)
- MTOR (mechanistic target of rapamycin kinase)
- FOSB (FosB proto-oncogene, AP-1 transcription factor subunit)
- REN (renin)
- BRAF (B-Raf proto-oncogene, serine/threonine kinase)
- SHBG (sex hormone binding globulin)
- CD274 (CD274 molecule)
- ARC (activity regulated cytoskeleton associated protein)
- PTS (6-pyruvoyltetrahydropterin synthase)
- MVD (mevalonate diphosphate decarboxylase)
- HRAS (HRas proto-oncogene, GTPase)
- BCR (BCR activator of RhoGEF and GTPase)
- NRAS (NRAS proto-oncogene, GTPase)
- PCNA (proliferating cell nuclear antigen)
- KIT (KIT proto-oncogene, receptor tyrosine kinase)
- VIP (vasoactive intestinal peptide)
- C4A (complement C4A (Chido/Rodgers blood group))
- KLHL27 (kelch like family member 27)
- KY (kyphoscoliosis peptidase)
- MCM2 (minichromosome maintenance complex component 2)
- SERPINE1 (serpin family E member 1)
- CAD (carbamoyl-phosphate synthetase 2, aspartate transcarbamylase, and dihydroorotase)
- NOTCH1 (notch receptor 1)
- C2 (complement C2)
- MARCO (macrophage receptor with collagenous structure)
- SOX10 (SRY-box transcription factor 10)
- TARS1 (threonyl-tRNA synthetase 1)
- DBT (dihydrolipoamide branched chain transacylase E2)
- FOXP3 (forkhead box P3)
- ADM (adrenomedullin)
- GAN (gigaxonin)
- NPS (neuropeptide S)
- CD79A (CD79a molecule)
- MYC (MYC proto-oncogene, bHLH transcription factor)
- CPD (carboxypeptidase D)
- MIB1 (MIB E3 ubiquitin protein ligase 1)
- KRT7 (keratin 7)
- SOX9 (SRY-box transcription factor 9)
- MGMT (O-6-methylguanine-DNA methyltransferase)
- IDE (insulin degrading enzyme)
- CCND1 (cyclin D1)
- PIK3CA (phosphatidylinositol-4,5-bisphosphate 3-kinase catalytic subunit alpha)
- SLN (sarcolipin)
- PDE5A (phosphodiesterase 5A)
- CD82 (CD82 molecule)
- CRP (C-reactive protein)
- LIPA (lipase A, lysosomal acid type)
- BAD (BCL2 associated agonist of cell death)
- CD4 (CD4 molecule)
- GK (glycerol kinase)
- COIL (coilin)
- PTEN (phosphatase and tensin homolog)
- ANG (angiogenin)
- AGA (aspartylglucosaminidase)
- ERBB2 (erb-b2 receptor tyrosine kinase 2)
- PGR (progesterone receptor)
- GP5 (glycoprotein V platelet)
- MSN (moesin)
- ITCH (itchy E3 ubiquitin protein ligase)
- KRAS (KRas proto-oncogene, GTPase)
- STRADA (STE20 related adaptor alpha)
- CD34 (CD34 molecule)
- CEACAM5 (CEA cell adhesion molecule 5)
- GCA (grancalcin)
- PRL (prolactin)
- POR (cytochrome p450 oxidoreductase)
- CD68 (CD68 molecule)
- ERG (ETS transcription factor ERG)
- EGFR (epidermal growth factor receptor)
- MDM2 (MDM2 proto-oncogene)
- RHO (rhodopsin)
- PIP (prolactin induced protein)
- AHR (aryl hydrocarbon receptor)
- CIC (capicua transcriptional repressor)
- CD2 (CD2 molecule)
- EGF (epidermal growth factor)
- PTHLH (parathyroid hormone like hormone)
- GATA3 (GATA binding protein 3)
- GMNN (geminin DNA replication inhibitor)
- EWSR1 (EWS RNA binding protein 1)
- CD44 (CD44 molecule (IN blood group))
- HBA1 (hemoglobin subunit alpha 1)
- IGF1R (insulin like growth factor 1 receptor)
- MKI67 (marker of proliferation Ki-67)
